Transcription factor: YY2 (YY2 transcription factor)
Species: Homo sapiens
Database: ChEA3 tissue library, ovary
Content: genes co-expressed with the factor in samples of this tissue

Co-expressed genes (300):
FAM81A, GHSR, RP11-493E3.1, FYRD1, HMGB1P35, HOXC12, SIRT4, RP11-96J15.1, TPRX1P1, RPL12P5, ACTN4P2, RP3-389A20.2, OR4Q2, RP1-48J14.1, VN1R20P, KRT18P67, AC092646.1, RP11-822E23.4, RP11-488L18.3, CH507-210P18.3, RP11-359I18.1, EXOSC3P2, RP4-604A21.1, PROP1, RP11-597A11.3,
SGCG, PPP1R11P2, BCL2L2, ZNF354A, COX6A2, SPEM1, TSEN2P1, SLC9A5, LEUTX, TAS2R60, RBMS1P1, RP11-101E5.7, OR51B4, RP11-566K11.2, AC026248.1, HCCS, RP1-34L19.1, TP53TG3E, DNAH17, PIGV, ATG4C, NDUFA9P1, RP11-462H3.2, MTCYBP5, RP5-892F13.2,
TP53TG3C, DONSON, OR8B7P, RP11-534L6.3, ATP5MC1P7, TRAV21, RPL13AP6, SMARCE1P5, CCDC187, VDAC1P12, RP11-613E4.5, SIGLEC22P, CRIPTOP7, RP11-157G21.2, BRD7P1, AC103564.6, TNPO1, DBN1, AC069513.1, CTD-2132N18.3, ENTPD4, OSTF1P1, SOX5P1, CDK5R1, OR5A2,
RP11-144O23.22, EIF4EP5, DECR2, PMM1, WDR82P1, EEF1A1P32, AC073850.6, ZNF614, CYP4F35P, ZNF524, MT-ND4L, RP11-807E13.3, RP11-33I11.3, TSNAX, GU182352.1, MTND5P16, RPS3AP5, UTP14A, RP11-312J18.3, TAS2R4, DYNLL1P3, PDHA1, AC008850.3, HS1BP3, RRM1,
MTM1, SMS, BNIP3P11, OSBPL9, RP11-75L1.2, LLNLF-176F2.1, GS1-115G20.2, BNIP5, RPS2P1, MRGBP, RP11-258C19.4, RP11-120K18.3, AC087499.7, NLRP5, EXOC6, PCNPP1, L34079.2, NOL3, CDK15, IGFL1P1, EGFR, RP11-392E22.5, GINS4, RP11-277P12.6, DBIL5P,
ACOT13, RBM3, EIF4A1P1, HPRT1, MSL3B, FUNDC1, GNB1, DNAJC19P5, DPY19L2P5, NPM1, HSD3B7, GAL, TPM3P8, OR1H1P, BMP2, PPIA, SUMO1P4, USP17L17, DCAF8, SEC61G, RP11-1166P10.1, MED14, TIGD6, CCNJL, PRPS2,
AC006449.1, AC006449.2, PLP2, HNRNPH3, GLRX3P2, RP11-26J3.4, SRP54-AS1, PTP4A1, CD55, SMAD9, AC068134.10, EIF3J, MIEF1, TIMP4, VIPR1, ACTBP1, ZBED3, MT-CO1, TEX46, IL20RB, RP11-849F2.7, SMOC1, NKRF, HNRNPAB, PATL1,
OR4F13P, COL27A1, PRPS1P2, RP11-568J23.1, LPAR6, HNRNPA1, CTD-2124B8.2, FATE1, PHKA1, RP11-562I5.2, PSMG4, DKC1, MTRF1LP2, MAGEB2, CTD-2010I16.1, SRP68, OSBPL5, ALOX15B, RP1-228P16.7, RP11-521C10.1, IGLV4-60, RP11-187C18.3, HSPD1, FCF1P2, MT-CO2,
RABEPK, ZNF764, MAGEA3, RP11-345K20.2, ARL9, RP4-539M6.19, C7orf25, SLC7A5, RPSAP45, SLFNL1, GCSH, CTDNEP1, RP11-613M10.9, PABPC1P3, AC004383.3, HADHB, RNF10, HSPA9, CEACAMP10, YWHAG, AFG2B, NUP188, GLP2R, USP14, AP000687.1,
RP11-748H22.1, TRIP13, ABHD17C, RP11-214K3.25, VDAC1, METTL23, RP13-685P2.7, CALML5, RP11-347C12.12, PAK2, MAGEA6, XRCC6, MT-CO3, SMIM10, ILF3, PSMC3IP, GLRX2, SCML2, CLEC3B, TBC1D3P5, FFAR4, CTD-2313N18.7, FKBP1A, MCTS2, ANKRD17,
GALNT2, MRFAP1, ARL2BP, SNX3, PCYT1A, MTND2P29, RPL23P2, PSMD1, RP11-178C3.1, HNRNPA2B1, CCDC197, RP11-298A10.2, CAPRIN1, ZNF174, RPL23AP42, HMGN1P3, SSU72P6, PCBP2, ASIC1, SRSF10, KRT8P48, RBBP7, RP11-15K19.2, DDX3X, TFE3,
L1CAM, IFNWP2, DUT, C1QTNF6, TDG, NIPA2, TUBGCP4, CCNK, POLD2, GAB1, HOXC13, CHAC2, GSG1L2, MAP1LC3B, PCBP1, MAT2A, FUBP3, DHX33, RGS8, ERH, STK26, AC024937.6, PAGE1, E2F3, SAMD3
